# MP_INCREASED_FAT_CELL_SIZE

Organism: Mus musculus
Source: MSigDB 2026.2.Mm, Mammalian Phenotype Ontology

increased size of fat-storing cells found mostly in the abdominal cavity and subcutaneous tissue of mammals

Members (80):
- Fgf21 (fibroblast growth factor 21)
- Ksr1 (kinase suppressor of ras 1)
- Csf2 (colony stimulating factor 2 (granulocyte-macrophage))
- Prlh (prolactin releasing hormone)
- Ces1d (carboxylesterase 1D)
- Prox1 (prospero homeobox 1)
- Pparg (peroxisome proliferator activated receptor gamma)
- Alms1 (ALMS1, centrosome and basal body associated)
- Agtrap (angiotensin II, type I receptor-associated protein)
- Lep (leptin)
- Hdc (histidine decarboxylase)
- Ehd2 (EH-domain containing 2)
- Cideb (cell death-inducing DNA fragmentation factor, alpha subunit-like effector B)
- Cyp4x1 (cytochrome P450, family 4, subfamily x, polypeptide 1)
- C2cd5 (C2 calcium-dependent domain containing 5)
- Aida (axin interactor, dorsalization associated)
- Nos3 (nitric oxide synthase 3, endothelial cell)
- Aqp7 (aquaporin 7)
- Ralgapa1 (Ral GTPase activating protein, alpha subunit 1)
- Cmklr2 (chemerin chemokine-like receptor 2)
- Il11 (interleukin 11)
- Plscr3 (phospholipid scramblase 3)
- Akr1b7 (aldo-keto reductase family 1, member B7)
- Nmu (neuromedin U)
- Plscr1 (phospholipid scramblase 1)
- Bbs2 (Bardet-Biedl syndrome 2)
- Ces1g (carboxylesterase 1G)
- Ank2 (ankyrin 2, brain)
- Cyp19a1 (cytochrome P450, family 19, subfamily a, polypeptide 1)
- Ncoa3 (nuclear receptor coactivator 3)
- Alkbh7 (alkB homolog 7)
- Ctf1 (cardiotrophin 1)
- Fgl1 (fibrinogen-like protein 1)
- Selenov (selenoprotein V)
- Gpr45 (G protein-coupled receptor 45)
- Dlk1 (delta like non-canonical Notch ligand 1)
- Serpina12 (serine (or cysteine) peptidase inhibitor, clade A (alpha-1 antiproteinase, antitrypsin), member 12)
- Hrh1 (histamine receptor H1)
- Saa3 (serum amyloid A 3)
- Pnliprp1 (pancreatic lipase related protein 1)
- Zfp251 (zinc finger protein 251)
- Fen1 (flap structure specific endonuclease 1)
- Pomc (pro-opiomelanocortin-alpha)
- Ppargc1b (peroxisome proliferative activated receptor, gamma, coactivator 1 beta)
- Bbs12 (Bardet-Biedl syndrome 12)
- Ptpn11 (protein tyrosine phosphatase, non-receptor type 11)
- Mir485 (microRNA 485)
- Serpina3c (serine (or cysteine) peptidase inhibitor, clade A, member 3C)
- Wdtc1 (WD and tetratricopeptide repeats 1)
- Tbc1d4 (TBC1 domain family, member 4)
- Mrap2 (melanocortin 2 receptor accessory protein 2)
- Esr1 (estrogen receptor 1 (alpha))
- Ffar4 (free fatty acid receptor 4)
- Brd2 (bromodomain containing 2)
- Lcn2 (lipocalin 2)
- Lepr (leptin receptor)
- Cxcl14 (C-X-C motif chemokine ligand 14)
- Slc2a4 (solute carrier family 2 (facilitated glucose transporter), member 4)
- Kdm3a (lysine (K)-specific demethylase 3A)
- Fcor (Foxo1 corepressor)
- Sorbs1 (sorbin and SH3 domain containing 1)
- Coprs (coordinator of PRMT5, differentiation stimulator)
- Pik3c2g (phosphatidylinositol-4-phosphate 3-kinase catalytic subunit type 2 gamma)
- Pik3ca (phosphatidylinositol-4,5-bisphosphate 3-kinase catalytic subunit alpha)
- Wdr13 (WD repeat domain 13)
- Lipe (lipase E, hormone sensitive type)
- Mc3r (melanocortin 3 receptor)
- Oma1 (OMA1 zinc metallopeptidase)
- Mmp19 (matrix metallopeptidase 19)
- Ankrd26 (ankyrin repeat domain 26)
- Clock (clock circadian regulator)
- Eepd1 (endonuclease/exonuclease/phosphatase family domain containing 1)
- Pik3c2a (phosphatidylinositol-4-phosphate 3-kinase catalytic subunit type 2 alpha)
- Lztfl1 (leucine zipper transcription factor-like 1)
- Prkag2 (protein kinase, AMP-activated, gamma 2 non-catalytic subunit)
- Ninj2 (ninjurin 2)
- Sik2 (salt inducible kinase 2)
- Snap25 (synaptosomal-associated protein 25)
- Prdx3 (peroxiredoxin 3)
- Pon3 (paraoxonase 3)

Exact source: MP:0006094
